# neuroaxonal dystrophy

Organism: Mus musculus
Source: Alliance of Genome Resources disease annotations
Evidence codes: IEA electronic annotation; TAS traceable author statement

A nonspecific term referring both to the pathologic finding of swelling of distal portions of axons in the brain and to disorders which feature this finding. Neuroaxonal dystrophy is seen in various genetic diseases, vitamin deficiencies, and aging. Infantile neuroaxonal dystrophy is an autosomal recessive disease characterized by arrested psychomotor development at 6 months to 2 years of age, ataxia, brain stem dysfunction, and quadriparesis. Juvenile and adult forms also occur. Pathologic findings include brain atrophy and widespread accumulation of axonal spheroids throughout the neuroaxis, peripheral nerves, and dental pulp. (From Davis & Robertson, Textbook of Neuropathology, 2nd ed, p927)

Associated genes (3):
- Borcs7 (BLOC-1 related complex subunit 7): implicated, TAS (Borcs7<Q87X>) PMID:30067980
- Naga (N-acetyl galactosaminidase, alpha): implicated via orthology, IEA based on NAGA (Hsa)
- Pla2g6 (phospholipase A2, group VI): implicated via orthology, IEA based on PLA2G6 (Hsa)

Further genes annotated to more specific terms (26):
gnd, nad, Crat, Tango2, Ftl1, Sncb, Ppcdc, Folr1, 1600014C10Rik, Snca, Pank2, Reps1, Wipi2, Ndufab1, Pank1, Wdr45, Pank4, Sncg, inad, Coasy, Dcakd, Ftl2-ps, Csf1r, Wipi1, Pank3,
Fth1

Identifier: DOID:2367
Synonyms: adult neuroaxonal dystrophy; juvenile neuroaxonal dystrophy; late infantile neuroaxonal dystrophy; neuroaxonal dystrophies
Parent terms: is a cerebral degeneration
Child terms with annotated genes: cerebral folate receptor alpha deficiency (1); CSF1R-related brain malformation and osteopetrosis (1); TANGO2-related metabolic encephalopathy and arrythmias (1); neurodegeneration with brain iron accumulation (24); Schindler disease type 1 (1)
